# ERF (ETS2 repressor factor)

Organism: Homo sapiens
Source: ChEA3 tissue library, urinary
Content: genes co-expressed with the factor in samples of this tissue

Co-expressed genes (300):
JUND, RARA, PTMS, NAB2, FIZ1, RFX1, SSBP4, SLC22A17, TBKBP1, ATN1, SRF, INAFM1, UBALD1, CRTC1, FOXP4, PTOV1, SEMA6C, RING1, LRCH4, PHF1, CLASRP, SIX5, RAB11B, SPSB3, MLLT1,
ADAMTS10, YJU2B, DMPK, RTL5, MAP2K7, INPPL1, AC009336.19, MIDN, PCED1A, INTS15, SPPL2B, TMEM259, DLG4, ADGRL1, PPP1R12C, AGER, PER1, ZNF467, SSBP3, ARID5A, HOXD4, DUSP8, B4GALNT4, SMARCD3, SCARF2,
PLEKHG2, NLGN2, DXO, PCGF2, MATCAP1, MED25, FBRSL1, TAF6L, BTBD2, APBB3, ULK1, DTX3, LRRC4B, RFNG, HOXC10, ZNF579, RHOT2, NCKAP5L, CIC, ARHGAP33, SCNN1D, USF2, NFATC4, DCAF15, HMG20B,
BRSK1, SYNGAP1, SHC2, ZSCAN1, FBN3, SLC26A10P, CSNK1G2, NECTIN2, SLC25A25, HOXC4, SCX, RNF44, SAMD11, ANO8, PKDCC, ATG4B, C20orf96, PACS2, ST6GALNAC4P1, GDNF, SNRNP70, PAX2, PIAS4, ZNF362, BRAT1,
ZNF358, AKAP8L, ZSCAN18, H1-10, SH2B1, HIC1, MEF2B, SMO, PCBP4, REXO1, WHRN, OXER1, NXF1, PABPN1, GLI1, MIB2, TESK1, CBARP, TAF1C, LCAT, ATXN7L2, HEXD, TSPYL2, EBF4, FGD1,
FAM193B, TSC2, NR2F1, ARHGAP39, MBD6, AKAP17A, HOXD9, TSPOAP1, SOX12, CENPT, ZNF580, WASH7P, PRRT2, GIGYF1, ZBTB17, ATAT1, TCEA2, FGF17, SF1, KDM6B, GABBR1, MAGED4B, CROCC, CTXN1, ZBTB46,
RXRB, MAPK8IP1, IER5L, EVL, SELENOO, GPR173, TYK2, TAMALIN, TEAD2, BICRA, LAG3, HOXC6, DEDD2, NPEPL1, PALM, GTPBP6, XAB2, UNK, PLEKHA4, HOXD11, NPIPB11, FAM156B, LTBP3, MYO15B, DDAH2,
SDR39U1, SIN3B, IZUMO4, REC8, CNTROB, HDAC5, UCKL1, MEX3D, ADAMTS13, RELB, BAHCC1, CLSTN3, PIANP, CDK10, AC138969.4, PCIF1, SAMD1, ZNF865, ZDHHC8, RHPN1, EVA1B, CDK9, PNKP, FOXC2, HOXD10,
NR4A1, FO538757.1, HOXC5, KLHL22, QTRT1, GDI1, SART1, SRRT, CYTH2, NPAS4, NOP53, PPP1R15A, KAT5, MEX3A, CDK11B, PCDHGC3, SPATA2L, PRR36, TTYH3, WASHC1, MDK, VASN, DENND6B, HDAC6, MTA1,
ISYNA1, AC108448.2, ADAMTS7, IL11RA, CCDC102A, AL513523.1, AL513523.2, RELA, UNCX, GLI4, USP42, RAB40C, LMF2, ABHD17A, WASH2P, EGFL8, MVB12A, NRXN2, TRAF4, CNTFR, CRTC2, PRSS50, DOT1L, RNF122, FZR1,
OTUD5, GNB3, EFS, FAM171A2, GNL1, USP20, PIP5K1C, SAP25, JUN, ZNF513, COL26A1, TRIR, ARC, MAN2C1, NFKB2, HOXA5, PLA2G4B, SOBP, DYRK1B, TRABD2B, PLPPR3, LENG8, SEMA3B, CASP9, DMWD,
WASH3P, IRF2BP1, ZNF76, RP11-1212A22.4, ZNF787, AHDC1, MED16, CEP164, ZDHHC1, CASKIN2, PIGQ, SEPTIN5, RCE1, ZFPM1, CRELD1, COL11A2, CPSF1, TPGS1, PTPN23, GRIK5, MFAP2, BGLAP, CEP131, GPSM1, TMEM94
